# Uridine 5'-monophosphate

Organism: Homo sapiens
Source: Harmonizome dataset HMDB Metabolites of Enzymes
Set type: metabolite
Association: protein-metabolite associations by manual literature curation
Measurement: association by literature curation

Genes (30):
- NT5C1A (5'-nucleotidase, cytosolic IA)
- CMPK2 (cytidine/uridine monophosphate kinase 2)
- UPRT (uracil phosphoribosyltransferase homolog)
- ENTPD4 (ectonucleoside triphosphate diphosphohydrolase 4)
- NT5C1B (5'-nucleotidase, cytosolic IB)
- NT5E (5'-nucleotidase ecto)
- NUDT14 (nudix hydrolase 14)
- NT5M (5',3'-nucleotidase, mitochondrial)
- UMPS (uridine monophosphate synthetase)
- NT5C2 (5'-nucleotidase, cytosolic II)
- ITPA (inosine triphosphatase)
- ENTPD6 (ectonucleoside triphosphate diphosphohydrolase 6)
- UCK2 (uridine-cytidine kinase 2)
- ENTPD5 (ectonucleoside triphosphate diphosphohydrolase 5)
- ENTPD3 (ectonucleoside triphosphate diphosphohydrolase 3)
- ENPP1 (ectonucleotide pyrophosphatase/phosphodiesterase 1)
- NUDT2 (nudix hydrolase 2)
- CANT1 (calcium activated nucleotidase 1)
- NT5C3A (5'-nucleotidase, cytosolic IIIA)
- GNPTAB (N-acetylglucosamine-1-phosphate transferase subunits alpha and beta)
- UCKL1 (uridine-cytidine kinase 1 like 1)
- B4GALT1 (beta-1,4-galactosyltransferase 1)
- ENPP3 (ectonucleotide pyrophosphatase/phosphodiesterase 3)
- ENTPD1 (ectonucleoside triphosphate diphosphohydrolase 1)
- NT5C (5', 3'-nucleotidase, cytosolic)
- CMPK1 (cytidine/uridine monophosphate kinase 1)
- UCK1 (uridine-cytidine kinase 1)
- DPAGT1 (dolichyl-phosphate N-acetylglucosaminephosphotransferase 1)
- ISG20 (interferon stimulated exonuclease gene 20)
- ENTPD8 (ectonucleoside triphosphate diphosphohydrolase 8)

Link: http://www.hmdb.ca/metabolites/HMDB00288
